Disease: X-linked cone-rod dystrophy 3
Species: Homo sapiens
Database: Alliance of Genome Resources disease annotations
Description: A cone-rod dystrophy that has material basis in mutation in the CACNA1F gene on chromosome Xp11.
Identifier: DOID:0111007
Synonyms: CORDX3
Parent terms: is a cone-rod dystrophy; is a X-linked recessive disease
Evidence codes: IAGP association of genotype and phenotype

Associated genes (1):
- CACNA1F (calcium voltage-gated channel subunit alpha1 F): implicated, IAGP PMID:16505158; IAGP
